Disease: pseudohypoaldosteronism
Species: Rattus norvegicus
Database: Rat Genome Database disease ontology annotations
Description: A heterogeneous group of disorders characterized by renal electrolyte transport dysfunctions. Congenital forms are rare autosomal disorders characterized by neonatal hypertension, HYPERKALEMIA, increased RENIN activity and ALDOSTERONE concentration. The Type I features HYPERKALEMIA with sodium wasting; Type II, HYPERKALEMIA without sodium wasting. Pseudohypoaldosteronism can be the result of a defective renal electrolyte transport protein or acquired after KIDNEY TRANSPLANTATION.
Identifier: DOID:4479
Synonyms: familial hyperpotassemia and hypertension; Familial Hypertensive Hyperkalemia; Familial Hypertensive Hyperkalemias; Pseudohypoaldosteronisms
Parent terms: is a renal tubular transport disease
Child terms with annotated genes: autosomal recessive pseudohypoaldosteronism type 1 (4); autosomal dominant pseudohypoaldosteronism type 1 (2); Pseudohypoaldosteronism, Type IID (1); Pseudohypoaldosteronism, Type IIA (2); Pseudohypoaldosteronism, Type IIC (1); Pseudohypoaldosteronism, Type IIB (1); Pseudohypoaldosteronism, Type IIE (1)
Evidence codes: ISO sequence orthology; ISS sequence or structural similarity

Genes annotated directly (11):
- Cul3 (cullin 3): ISO from ClinVar PMID:22266938
- Gnas (GNAS complex locus): ISO from CTD
- Klhl3 (kelch-like family member 3): ISO from ClinVar PMID:22266938; ISO from CTD PMID:22406640; ISS from MouseDO
- Nr3c2 (nuclear receptor subfamily 3, group C, member 2): ISO from CTD; ISO from ClinVar; ISO PMID:16972228
- Scnn1a (sodium channel epithelial 1 subunit alpha): ISO from ClinVar PMID:10403853; ISO from CTD PMID:11752024; ISO PMID:8589714
- Scnn1b (sodium channel epithelial 1 subunit beta): ISO from ClinVar PMID:10362597; ISO PMID:8589714
- Scnn1g (sodium channel epithelial 1 subunit gamma): ISO from CTD PMID:8640238; ISO PMID:8640238
- Stk39 (serine threonine kinase 39): ISS from MouseDO
- Stx16 (syntaxin 16): ISO from CTD
- Wnk1 (WNK lysine deficient protein kinase 1): ISO PMID:11498583; ISO PMID:18547946; ISO from CTD PMID:22949526
- Wnk4 (WNK lysine deficient protein kinase 4): ISO PMID:11498583; ISO PMID:18547946; ISO from CTD PMID:22949526; 1 more

Further genes annotated to more specific terms (1):
- Ltbr (lymphotoxin beta receptor)
